GO term: glycophagy
Species: Caenorhabditis elegans
Database: Gene Ontology annotations
Description: The selective degradation of glycogen by macroautophagy.
Identifier: GO:0061723
Parent terms: is a glycogen catabolic process; is a macroautophagy
Aspect: biological process
Evidence codes: IBA biological aspect of ancestor

Genes annotated directly: involved in, IBA (8):
- atg-10 (Ubiquitin-like-conjugating enzyme ATG10)
- atg-3 (Ubiquitin-like-conjugating enzyme ATG3)
- atg-2 (Autophagy-related protein 2)
- D2085.7 (Integrase)
- atg-18 (Autophagy-related protein 18)
- epg-7 (Autophagy-related protein 11 C-terminal domain-containing protein)
- epg-6 (Ectopic P granules protein 6)
- lgg-3 (Ubiquitin-like protein atg-12)
